# Diabetes Induced Periodontitis

Organism: Homo sapiens
Source: Enrichr library Elsevier Pathway Collection
Set type: genes taking part in a curated pathway
Resource: http://www.transgene.ru/disease-pathways/

Genes (34):
AGER, AKT1, CAMP, CHUK, CXCL8, DEFB103B, DEFB4A, ELP1, FOS, IKBKB, IL1B, IL2, IL6, IL6R, IL6ST, JAK1, JAK2, JUN, KRAS, MAP2K3, MAP2K6, MAP3K14, MAP3K5, MAP3K7, MAPK14,
NFKBIA, PDPK1, STAT1, STAT3, TNF, TNFRSF1A, TRADD, TRAF2, TYK2
